Organism: Homo sapiens
Source: miEAA, GO Annotations indirect mature

microRNAs (429):
hsa-miR-3159, hsa-miR-449a, hsa-miR-1-3p, hsa-miR-548az-5p, hsa-miR-516b-5p, hsa-miR-548x-5p, hsa-miR-125a-3p, hsa-miR-6764-5p, hsa-miR-323a-3p, hsa-miR-3125, hsa-miR-5088-3p, hsa-miR-518d-5p, hsa-miR-32-5p, hsa-miR-559, hsa-miR-4762-5p, hsa-miR-3916, hsa-miR-5197-5p, hsa-miR-221-3p, hsa-miR-143-5p, hsa-miR-130b-3p, hsa-miR-940, hsa-miR-3169, hsa-miR-6847-5p, hsa-miR-145-5p, hsa-miR-548ar-5p,
hsa-miR-548t-5p, hsa-miR-5584-5p, hsa-miR-4726-3p, hsa-miR-146b-5p, hsa-miR-744-5p, hsa-miR-516a-5p, hsa-miR-34b-5p, hsa-miR-1915-3p, hsa-miR-523-5p, hsa-miR-30d-3p, hsa-miR-4653-3p, hsa-miR-488-3p, hsa-miR-5703, hsa-miR-329-3p, hsa-miR-504-3p, hsa-miR-6888-3p, hsa-miR-4793-3p, hsa-miR-4316, hsa-miR-4740-5p, hsa-miR-7974, hsa-miR-361-5p, hsa-miR-4450, hsa-miR-125a-5p, hsa-miR-7-5p, hsa-miR-125b-5p,
hsa-miR-377-5p, hsa-miR-4485-5p, hsa-miR-615-3p, hsa-miR-151a-5p, hsa-miR-4516, hsa-miR-1323, hsa-miR-526a-5p, hsa-miR-130b-5p, hsa-miR-519a-5p, hsa-miR-4659b-3p, hsa-miR-375-3p, hsa-miR-4284, hsa-miR-92a-2-5p, hsa-miR-545-5p, hsa-miR-6763-5p, hsa-miR-1324, hsa-miR-2115-3p, hsa-miR-512-5p, hsa-miR-519c-5p, hsa-miR-2682-5p, hsa-miR-29b-1-5p, hsa-miR-4302, hsa-miR-5693, hsa-miR-8070, hsa-miR-155-5p,
hsa-miR-6782-3p, hsa-miR-561-3p, hsa-miR-548ah-5p, hsa-let-7i-5p, hsa-miR-6790-3p, hsa-miR-570-3p, hsa-miR-3652, hsa-miR-7977, hsa-miR-6884-5p, hsa-miR-429, hsa-miR-3189-3p, hsa-miR-548a-3p, hsa-miR-1256, hsa-miR-27a-3p, hsa-miR-586, hsa-miR-451a, hsa-miR-548ay-5p, hsa-miR-24-3p, hsa-miR-378a-5p, hsa-miR-6086, hsa-miR-4282, hsa-miR-26a-5p, hsa-miR-6720-5p, hsa-miR-4477b, hsa-miR-362-3p,
hsa-miR-222-3p, hsa-miR-548as-3p, hsa-miR-6742-3p, hsa-miR-141-3p, hsa-let-7d-5p, hsa-miR-216b-3p, hsa-miR-7703, hsa-miR-6499-3p, hsa-miR-6890-3p, hsa-miR-6507-3p, hsa-miR-4683, hsa-miR-548bb-5p, hsa-miR-6134, hsa-miR-331-3p, hsa-miR-654-5p, hsa-miR-599, hsa-miR-4797-5p, hsa-miR-575, hsa-miR-7108-3p, hsa-miR-6797-5p, hsa-miR-21-5p, hsa-miR-98-5p, hsa-miR-3940-3p, hsa-miR-593-5p, hsa-miR-548at-3p,
hsa-miR-6842-3p, hsa-miR-18b-3p, hsa-miR-203b-3p, hsa-miR-6849-3p, hsa-miR-106a-3p, hsa-miR-4430, hsa-miR-28-3p, hsa-miR-2392, hsa-miR-6515-5p, hsa-miR-6733-5p, hsa-miR-6840-3p, hsa-miR-766-3p, hsa-miR-548t-3p, hsa-miR-4425, hsa-miR-526b-5p, hsa-miR-483-3p, hsa-miR-767-5p, hsa-miR-877-5p, hsa-miR-4426, hsa-miR-510-3p, hsa-miR-1468-3p, hsa-miR-6776-5p, hsa-miR-3666, hsa-miR-3153, hsa-miR-6741-3p,
hsa-miR-129-5p, hsa-miR-1827, hsa-miR-6739-5p, hsa-miR-541-3p, hsa-miR-20a-5p, hsa-miR-889-5p, hsa-miR-6858-3p, hsa-miR-135b-5p, hsa-miR-6512-3p, hsa-miR-7856-5p, hsa-miR-6888-5p, hsa-miR-4676-5p, hsa-miR-378a-3p, hsa-miR-30a-3p, hsa-miR-1249-5p, hsa-miR-16-5p, hsa-miR-106a-5p, hsa-miR-548a-5p, hsa-miR-6875-3p, hsa-miR-31-5p, hsa-miR-655-5p, hsa-miR-494-3p, hsa-miR-423-5p, hsa-miR-548ab, hsa-miR-4722-5p,
hsa-miR-301b-3p, hsa-miR-6893-5p, hsa-miR-3120-5p, hsa-miR-4531, hsa-miR-548ad-5p, hsa-miR-4522, hsa-miR-3612, hsa-miR-30d-5p, hsa-miR-30e-3p, hsa-miR-6857-5p, hsa-miR-212-5p, hsa-miR-548n, hsa-miR-4263, hsa-miR-502-5p, hsa-miR-450a-2-3p, hsa-miR-3613-3p, hsa-miR-373-3p, hsa-miR-548j-5p, hsa-miR-302a-5p, hsa-miR-4699-3p, hsa-miR-548aj-5p, hsa-miR-6812-3p, hsa-miR-3919, hsa-miR-6727-3p, hsa-miR-301a-3p,
hsa-miR-650, hsa-miR-4666a-3p, hsa-miR-5681a, hsa-miR-1251-5p, hsa-miR-324-3p, hsa-miR-548ak, hsa-miR-548g-5p, hsa-miR-17-5p, hsa-miR-6516-5p, hsa-miR-196b-5p, hsa-miR-513c-5p, hsa-miR-4639-3p, hsa-miR-520c-5p, hsa-miR-6818-5p, hsa-miR-520g-5p, hsa-miR-548aw, hsa-miR-6747-3p, hsa-miR-106b-5p, hsa-miR-6859-5p, hsa-miR-1304-3p, hsa-miR-548ay-3p, hsa-miR-181a-5p, hsa-miR-7162-3p, hsa-miR-454-3p, hsa-miR-508-5p,
hsa-miR-92a-1-5p, hsa-miR-33a-5p, hsa-miR-548aa, hsa-miR-1229-3p, hsa-miR-455-3p, hsa-miR-3150a-3p, hsa-miR-1228-5p, hsa-miR-148a-5p, hsa-miR-758-5p, hsa-miR-218-5p, hsa-miR-1307-3p, hsa-miR-6731-5p, hsa-miR-5698, hsa-miR-552-3p, hsa-miR-518e-5p, hsa-miR-548au-3p, hsa-miR-6810-5p, hsa-miR-4802-5p, hsa-miR-16-2-3p, hsa-miR-7151-3p, hsa-miR-6845-3p, hsa-miR-548d-5p, hsa-miR-4510, hsa-miR-548az-3p, hsa-miR-4635,
hsa-miR-135a-5p, hsa-miR-19b-2-5p, hsa-let-7e-5p, hsa-miR-4722-3p, hsa-miR-371a-3p, hsa-miR-4422, hsa-miR-124-3p, hsa-miR-212-3p, hsa-miR-25-3p, hsa-miR-4677-3p, hsa-miR-4768-3p, hsa-miR-3133, hsa-miR-6843-3p, hsa-miR-933, hsa-miR-15b-5p, hsa-miR-4295, hsa-miR-4433a-3p, hsa-miR-519b-5p, hsa-miR-548ar-3p, hsa-miR-449c-5p, hsa-miR-126-5p, hsa-miR-148a-3p, hsa-miR-708-3p, hsa-miR-4709-5p, hsa-miR-7160-5p,
hsa-miR-4528, hsa-miR-4795-3p, hsa-miR-18a-3p, hsa-miR-548o-5p, hsa-miR-139-3p, hsa-miR-19b-1-5p, hsa-miR-4434, hsa-miR-548i, hsa-miR-19a-3p, hsa-miR-548au-5p, hsa-miR-5692a, hsa-miR-320b, hsa-miR-648, hsa-miR-330-3p, hsa-miR-517-5p, hsa-miR-6765-5p, hsa-miR-3135b, hsa-let-7g-5p, hsa-miR-4680-5p, hsa-miR-4740-3p, hsa-miR-122-5p, hsa-miR-6504-3p, hsa-miR-93-5p, hsa-miR-5583-3p, hsa-let-7a-5p,
hsa-miR-548w, hsa-miR-3147, hsa-miR-485-5p, hsa-miR-1976, hsa-miR-184, hsa-miR-147a, hsa-miR-25-5p, hsa-miR-216b-5p, hsa-miR-4691-3p, hsa-miR-324-5p, hsa-miR-548y, hsa-miR-891a-3p, hsa-miR-548f-5p, hsa-miR-183-5p, hsa-miR-3157-5p, hsa-miR-23a-3p, hsa-miR-548f-3p, hsa-miR-647, hsa-miR-484, hsa-miR-218-2-3p, hsa-miR-3188, hsa-miR-6746-5p, hsa-miR-17-3p, hsa-miR-1247-3p, hsa-miR-7854-3p,
hsa-miR-185-5p, hsa-miR-33b-5p, hsa-miR-651-3p, hsa-let-7c-5p, hsa-miR-338-5p, hsa-miR-708-5p, hsa-miR-141-5p, hsa-miR-377-3p, hsa-miR-661, hsa-miR-129-2-3p, hsa-miR-548as-5p, hsa-miR-193b-3p, hsa-miR-4668-5p, hsa-miR-4311, hsa-miR-195-3p, hsa-miR-4258, hsa-miR-2276-3p, hsa-miR-215-5p, hsa-miR-1303, hsa-miR-548ap-3p, hsa-miR-584-5p, hsa-miR-4267, hsa-miR-623, hsa-miR-2110, hsa-miR-19b-3p,
hsa-miR-335-5p, hsa-miR-7158-3p, hsa-miR-4659a-3p, hsa-miR-548c-5p, hsa-miR-576-5p, hsa-miR-4647, hsa-miR-518f-5p, hsa-miR-3664-5p, hsa-miR-29b-3p, hsa-miR-1294, hsa-miR-548e-3p, hsa-miR-423-3p, hsa-miR-548h-5p, hsa-miR-4662b, hsa-miR-7844-5p, hsa-miR-192-5p, hsa-miR-34a-5p, hsa-miR-1248, hsa-miR-3927-5p, hsa-miR-4649-3p, hsa-miR-4252, hsa-miR-142-3p, hsa-miR-92a-3p, hsa-miR-4289, hsa-miR-6510-3p,
hsa-miR-197-3p, hsa-miR-548ae-5p, hsa-miR-1233-3p, hsa-miR-1225-3p, hsa-miR-4432, hsa-miR-590-3p, hsa-miR-3609, hsa-miR-26b-5p, hsa-miR-1193, hsa-miR-6866-5p, hsa-miR-6821-3p, hsa-miR-106b-3p, hsa-miR-548ap-5p, hsa-miR-4519, hsa-miR-6808-5p, hsa-miR-1304-5p, hsa-miR-487b-3p, hsa-miR-3934-5p, hsa-miR-4638-5p, hsa-miR-6848-3p, hsa-miR-539-5p, hsa-miR-764, hsa-miR-100-5p, hsa-miR-34b-3p, hsa-miR-6835-3p,
hsa-miR-130a-3p, hsa-miR-548am-5p, hsa-miR-3184-3p, hsa-miR-34c-5p, hsa-miR-542-3p, hsa-miR-4687-3p, hsa-miR-514b-5p, hsa-let-7f-5p, hsa-let-7b-5p, hsa-miR-572, hsa-miR-34a-3p, hsa-miR-665, hsa-miR-320a-3p, hsa-miR-3929, hsa-miR-548b-5p, hsa-miR-196a-5p, hsa-miR-658, hsa-miR-622, hsa-miR-8085, hsa-miR-548aq-5p, hsa-miR-96-5p, hsa-miR-8074, hsa-miR-4478, hsa-miR-4679, hsa-miR-186-5p,
hsa-miR-30c-5p, hsa-miR-92b-3p, hsa-miR-522-5p, hsa-miR-29a-3p

microRNA set: regulation of telomere maintenance (GO:0032204)
